Organism: Homo sapiens
Source: miEAA, miRPathDB GO Molecular function mature

microRNAs (8):
- hsa-let-7c-3p
- hsa-miR-149-5p
- hsa-miR-3115
- hsa-miR-423-3p
- hsa-miR-561-3p
- hsa-miR-8088
- hsa-miR-877-3p
- hsa-miR-888-3p

microRNA set: poly(A) binding
